# lanosterol synthase activity (GO:0000250)

Organism: Homo sapiens
Source: miEAA, GO Annotations indirect mature

microRNAs (5):
hsa-miR-335-5p, hsa-miR-30a-5p, hsa-miR-125b-5p, hsa-miR-10b-5p, hsa-miR-10a-5p
